Kinase: SPEG (striated muscle enriched protein kinase)
Species: Homo sapiens
Database: KEA3, prePPI library
Content: binding partners predicted by PrePPI

Interacting proteins (397):
PLK1, NUAK1, GUCY2F, AMHR2, THRA, ACVRL1, PRKD1, KDM4B, SIX5, PRDM6, CDKN2D, PPP1R27, MKNK2, PRMT1, OBSCN, TTBK1, UNC45B, PPP1R16A, MAP3K12, GRK4, ACVR1, TNS2, NEK11, RPS6KB1, ROCK2,
CSNK1D, ESPNL, NKX2-8, DAPK2, ASB5, MAST4, NOTCH4, GRK1, CTBP2, SGK2, NEK8, CAMK1G, NPR2, NYAP1, TPM1, TRIB1, ULK2, ZFHX3, ANKRD23, PLK3, PLK2, CCND3, CAV3, DDR2, PPFIA4,
ZSWIM8, PRKAR2A, OXSR1, MNT, FGFR2, MYLK3, PHKG1, PDGFRB, ILK, CDKN2A, PRKCD, CDK13, MAP3K10, MYO16, CDK1, PRKACG, NEK4, SNTA1, CCND1, CAMK1, SRPK3, TBX5, DCLK3, VGLL2, STK11,
MOS, PAK6, RET, PRKAR1B, PKN1, CHUK, PRKCA, BRSK1, MAPK11, ULK3, NKX2-5, BCL2, NOTCH1, EPHA5, HIPK4, USH1G, LATS2, MAP3K8, STK25, LTK, TTN, RPS6KL1, RIPK3, PRKCQ, PRKACB,
MUSK, PAK2, CDKN2B, HIPK3, SMARCD3, MYH6, GSK3A, BMPR2, FOXO4, RPS6KA4, SIK1, PROX1, MAP4K2, MAP2K1, TSG101, MYO3B, TTK, MAP3K13, ANKRD37, PIM1, FSD2, MAPKAPK2, TTBK2, SBK2, ASPG,
RARB, TSSK2, PRKCB, MYLK, KALRN, SPTBN4, RPS6KA6, IRS2, HUNK, NOS1, CHEK1, MAP3K11, AAK1, PRKD2, SYNE1, KCNH1, PRKCG, CCNP, MYBPC3, ERBB3, MAP2K5, MAP3K19, CAMKK1, MAPK12, AKT2,
MAST2, OBSL1, GNAZ, MYOCD, LTA, MAPK3, GSC, PRKCI, POU6F1, AURKA, CDKN2C, CACNA1S, INPPL1, ROCK1, ANKRD34B, GRK2, AEBP1, CSNK1E, MAP4K4, GSK3B, FGFR1, NRBP2, MIB2, NRBP1, HIPK2,
DYRK1B, SIK3, TNNC1, MAP3K20, MATK, MTPN, PKN3, DMPK, STK35, CDC42BPA, NEK9, SBK1, MAST3, MAPK4, CIT, ANKRD2, IRAK2, ANKK1, CDK6, INSRR, TNK1, MYH11, MARK4, CDK5, MAST1,
BOC, PAK3, SGCG, VEGFA, IKBKE, SFN, TGFB1I1, UHMK1, DRD2, CDC42BPG, LDB3, PTK7, LIMK2, CAMK2D, STK31, LIMK1, NIM1K, ESPN, LMNA, CDKL2, CDK10, STKLD1, LMTK1, PRKG1, TRPV5,
NTRK1, STK38, DAPK1, MARK3, CACNB2, FOXP3, FGFR3, PLK5, NTRK2, PRKAA1, WNK4, GRK7, TCF15, MAPK15, SCYL1, ERN1, DYRK1A, TRIB2, TRIO, ULK1, SRF, MYOZ1, MYOG, PAK1, ADGRB1,
NEK6, MYLK2, TNK2, CAMK1D, ANKRD65, AKT1, MAPK1, PDPK1, BARX2, FOXK1, PIK3R4, YWHAQ, SGK3, JAK2, CAMK2G, ASB11, CDK5R1, VSX2, PRKG2, TSHZ3, SSTR3, PAK4, EPHA10, PTK6, CDK2,
MESP1, TCAP, CACNG2, MAP3K2, CCNB1, PDX1, ARAF, PRKCZ, CAMK4, NOTCH2, CDKL3, CDK5R2, TNRC18, CAMK2A, PRAG1, FRK, MYC, BIN1, ABTB2, NEU2, STK40, HOXA3, TSSK6, CCNA2, NGFR,
STK32C, DVL1, DAPK3, PRKAA2, EPHB1, LBX1, RPS6KA3, PNCK, PEAK1, ROR1, TAOK2, CDK14, WNK2, MAP2K7, MAP3K4, EIF2AK1, RHOA, MARK2, STK39, GRK5, TRPC4, ACTA1, STK32A, PDGFRA, RPS6KA2,
PPP1R12C, AURKC, STK36, ADORA1, ITGA7, DYRK3, PSKH1, NKX2-6, MINK1, KSR1, TNIK, COBL, DCLK1, WNK1, ROR2, NOTCH3, NEK3, TSSK4, MAP4K1, ANKRD34A, GUCY2D, PITX1, CAMKV, EPHA1, ASB12,
ANKRD24, SNRK, TNNI3K, STK32B, MYO3A, IRS1, EGFR, DCLK2, MAP4K3, MYH7, BRSK2, ERBB2, VHL, SSTR1, TSSK1B, TSSK3, NEK10, VRK2, TESK1, FGF6, SGCA, MAP3K6, ASB16, CAMK2B, GNB3,
PSKH2, GATA6, MAP3K14, NUAK2, WNK3, APP, PRKCE, SRMS, NRK, PRKACA, PRKAR2B, PAK5, FLT4, IRAK1, ASB10, PHKG2, ERN2, MYOD1, AGRN, CACNA1H, CHRNA1, CDKL1
